ZNF143 (zinc finger protein 143)
Homo sapiens, ChEA3 tissue library, urinary

Content: genes co-expressed with the factor in samples of this tissue

Co-expressed genes (300):
SIRAL1 CHURC1-FNTB RP11-762I7.5 ARL2BPP10 CH17-223I5.7 RP11-474O21.2 RP11-626K17.2 TEX28P1 TEX28P2 USP9YP23 RP11-536P16.8 USP9YP16 RP13-34L8.8 MTND4LP25 LINC03052 RP11-56L13.6 RP11-248E9.4 RP1-197O17.3 USP9YP12 CDY8P RP11-1437A8.2 RP11-366N18.5 ELOCP12 ELOCP6 CTD-2054H24.1
MTND1P12 RP11-450H5.3 AC005042.1 AC006499.9 AC008622.1 AC008641.1 AC010518.3 AC011380.1 AC012363.1 AC015818.6 AC016734.1 AC018902.1 AC022210.1 AC026449.1 AC055866.1 AC069499.1 AC073130.2 AC087499.8 AC096649.1 AC104581.1 AC105009.1 AC126407.1 AL135842.1 AL138751.1 AL158839.1
AL162426.1 AL356135.1 AP001888.1 CH17-184J24.2 CH17-184J24.3 CH17-184J24.4 CH17-220P3.1 CH17-220P3.2 CH17-220P3.3 CR759815.1 CR847794.1 CT476828.1 CT476828.10 CT476828.12 CT476828.13 CT476828.14 CT476828.16 CT476828.17 CT476828.18 CT476828.19 CT476828.2 CT476828.23 CT476828.24 CT476828.25 CT476828.3
CT476828.4 CT476828.6 CT476828.9 CTD-3216D2.4 DASS-397D15.4 GU182339.6 GU182354.3 GU182358.3 IGHD1-1 IGHD1-14 IGHD1-20 IGHD1-26 IGHD1-7 IGHD1OR15-1A IGHD1OR15-1B IGHD2-21 IGHD2-8 IGHD4-11 IGHD4-17 IGHD4-23 IGHD4-4 IGHD4OR15-4A IGHD4OR15-4B IGHD5-12 IGHD5-18
IGHD5-24 IGHD5-5 IGHD5OR15-5A IGHD5OR15-5B IGHD6-13 IGHD6-19 IGHD6-25 IGHD6-6 IGHD7-27 IGHV1OR16-2 IGHVIII-22-2 NMTRS-TGA3-1 OFD1P13Y RP1-66C13.2 RP11-144A16.5 RP11-145M9.2 RP11-157B13.10 RP11-23E10.5 RP11-324E6.8 RP11-32B5.4 RP11-432M8.4 RP11-467N20.8 RP11-483E23.12 RP11-536P16.11 RP11-733D4.2
RP6-166C19.17 RP6-166C19.18 RP6-166C19.20 RP6-166C19.23 SPDYE13 TRBD1 TRDD1 TRDD2 TRDD3 TSPY16P USP9YP24 WI2-1043J20.1 XXBAC-BCX105G6.11 GU182353.5 RPS29P28 IGHVII-65-1 RP1-91N13.1 RP13-77O11.12 RP11-552E4.4 ELOCP35 RP11-100N3.2 RP11-107P7.2 IGHVIII-5-1 RP11-932O9.3 RP11-1437A8.7
RP11-23E10.7 AF196972.10 RP11-395E19.5 RAB9AP2 RAB9AP5 RP11-790L1.3 USP9YP27 USP9YP11 RP11-586K12.7 RP11-552J9.13 CH17-223I5.10 IGHVII-62-1 RP11-529A4.15 TRDJ1 RP11-726G23.6 ELOCP10 ELOCP34 GXYLT1P1 GU182354.5 GU182339.12 GU182347.12 RP11-321E2.11 AC007322.5 REXO1L10P RP11-19P22.2
RP11-147B8.3 HPRT1P3 RP11-390C19.1 RP11-17E15.1 BTG4P1 LCE3B RP11-716D19.1 KB-1410C5.4 RP11-564H18.1 MTCYBP6 RP11-552J9.14 RP11-241N4.2 DEFA7P RP11-281H11.2 USP9YP18 DNAJA2 MTND1P1 AC010086.5 AC010154.2 RP11-485B17.3 COPS2 RP13-324D24.1 RP11-153F5.2 DUXAP11 AC008834.2
RP11-490P13.2 RP11-441G8.1 CTD-2533K21.2 CDY12P CDY13P AC092628.3 AC017019.1 PNPLA4P1 RP11-726G23.8 CTD-2230M5.1 RP3-380C13.2 IGHVIII-25-1 IGKV3D-34 RP11-630H24.3 RP11-507A3.1 IGHVIII-5-2 RP11-373F14.1 MTND4LP19 RPS28P1 RP11-421B23.2 MED13P1 IGKV2D-19 MTND3P3 RP1-85D24.4 HSFY7P
HSFY8P ELOCP11 ELOCP16 AP000351.1 YWHAEP2 MAK16 AC004866.1 HLA-N IGKV3-25 RP11-856M7.7 AC006328.9 RP11-576N17.6 STYX CTC-550B14.10 RP11-424E7.5 RBMY2UP RP11-380I20.2 RP11-289I10.3 RP5-1114G22.1 AC133104.2 RP11-27G13.5 IGHD3-9 MTND3P24 FIP1L1 REXO1L9P
RP11-677O4.5 RP11-175M2.1 CTD-2331H12.9 RP11-586K12.5 RP11-313I2.8 CCDC47 RP11-19P22.3 RP11-44I10.5 RP6-166C19.12 RP6-166C19.13 RP6-166C19.15 RP6-166C19.19 RP6-166C19.21 RPL18AP17 USP9YP36 OR5BM1P RAB9AP4 RP11-573C10.1 USP9YP30 RP11-536P16.4 USP9YP33 RP1-73A14.2 THAP1 ELOCP13 KRTAP9-11P
MTCO1P56 RP11-683L23.6 IGHD2-15 AC006390.4 HLA-S RP11-196I18.2 VN1R36P RP11-651H2.1 IGHD3-16 RP5-1014O16.1 OR10AK1P SENP1 PHKG1P4 RP11-14J7.1 RP5-1014O16.9 AC063956.1 AC063956.2 CH17-184J24.5 CT47A6 RP11-373D7.1 GU182343.1 IGHV8-51-1 RP11-356K22.1 PRR20FP AC098784.1
